Organism: Homo sapiens
Source: DisGeNET, all sources
Class: Mental or Behavioral Dysfunction

Score 0.3 or more (1):
- GABRA5 (gamma-aminobutyric acid type A receptor subunit alpha5)

Score 0.1 to 0.3 (22):
- KMT2A (lysine methyltransferase 2A)
- PRKN (parkin RBR E3 ubiquitin protein ligase)
- PODXL (podocalyxin like)
- PTEN (phosphatase and tensin homolog)
- SLC6A8 (solute carrier family 6 member 8)
- SNCA (synuclein alpha)
- UCHL1 (ubiquitin C-terminal hydrolase L1)
- NRXN1 (neurexin 1)
- DNAJC6 (DnaJ heat shock protein family (Hsp40) member C6)
- MED12 (mediator complex subunit 12)
- TUBB3 (tubulin beta 3 class III)
- TBR1 (T-box brain transcription factor 1)
- PARK7 (Parkinsonism associated deglycase)
- IQSEC2 (IQ motif and Sec7 domain ArfGEF 2)
- ADNP (activity dependent neuroprotector homeobox)
- CNTNAP2 (contactin associated protein 2)
- HTRA2 (HtrA serine peptidase 2)
- VPS13C (vacuolar protein sorting 13 homolog C)
- PINK1 (PTEN induced kinase 1)
- LRRK2 (leucine rich repeat kinase 2)
- HGSNAT (heparan-alpha-glucosaminide N-acetyltransferase)
- ALG11 (ALG11 alpha-1,2-mannosyltransferase)

Score below 0.1, mostly text-mined (17):
- SHANK3 (SH3 and multiple ankyrin repeat domains 3)
- BDNF (brain derived neurotrophic factor)
- CRH (corticotropin releasing hormone)
- CTSS (cathepsin S)
- EN2 (engrailed homeobox 2)
- MECP2 (methyl-CpG binding protein 2)
- NTF3 (neurotrophin 3)
- PIK3CA (phosphatidylinositol-4,5-bisphosphate 3-kinase catalytic subunit alpha)
- PIK3CB (phosphatidylinositol-4,5-bisphosphate 3-kinase catalytic subunit beta)
- PIK3CD (phosphatidylinositol-4,5-bisphosphate 3-kinase catalytic subunit delta)
- PIK3CG (phosphatidylinositol-4,5-bisphosphate 3-kinase catalytic subunit gamma)
- SMARCA2 (SWI/SNF related BAF chromatin remodeling complex subunit ATPase 2)
- TNF (tumor necrosis factor)
- TSC1 (TSC complex subunit 1)
- NLGN3 (neuroligin 3)
- CAPS2 (calcyphosine 2)
- SLC9A9 (solute carrier family 9 member A9)

Disease: Social Communication Disorder
UMLS: C0150080
